GO term: deoxyribonuclease I activity
Species: Xenopus tropicalis
Database: Gene Ontology annotations
Description: Catalysis of the endonucleolytic cleavage of DNA to 5'-phosphodinucleotide and 5'-phosphooligonucleotide end products.
Identifier: GO:0004530
Parent terms: is a DNA endonuclease activity, producing 5'-phosphomonoesters
Aspect: molecular function
Evidence codes: IBA biological aspect of ancestor

Genes annotated directly: enables, IBA (7):
- dicer1 (dicer 1, ribonuclease III)
- dnase1 (deoxyribonuclease I)
- dnase1l1 (deoxyribonuclease I-like 1)
- dnase1l2 (deoxyribonuclease I-like 2)
- dnase1l3 (deoxyribonuclease 1l3)
- LOC100497175 (deoxyribonuclease gamma)
- LOC116406574
